Organism: Homo sapiens
Source: ChIP-Atlas target genes
Method: ChIP-seq peaks within 1 kb of the transcription start site, averaged over public experiments; at most 1,000 genes are listed

Genes ranked by mean peak score (310):
NPAS4, IQSEC3, XKR7, MTRNR2L2, MTRNR2L8, CELSR3, GLRA1, L1CAM, HTR5A, RAB37, BARHL1, CHGB, CPLX2, LHFPL5, EPHA10, H4C12, SCRT1, HPCA, NRSN1, CDIP1, MMP24, CDK5RAP1, MAPK8IP2, SNAP25, RANBP3,
ZFYVE27, SLC39A3, KANSL3, NTSR2, KATNA1, CHRNB2, SST, STMN3, GRM1, SEZ6, UNC80, NSFL1C, CCDC92B, KCNK12, H4C11, PTPRN, HES3, SCRT2, NEURL2, CTSA, ANK1, MRPL45, LUC7L, DTD2, TM9SF1,
ARL6IP1, VWC2L, IPO4, EVI5, RNF130, CYB5R4, RABGGTA, NPPB, TMEM181, PGRMC2, CHRM4, ABCC6, PTPRS, CHGA, KDM3A, TMEM186, PMM2, WDR36, SLC12A5, MARCHF4, PRMT5, IKZF3, SYP, PEX3, ADAT2,
TSEN15, ODC1, PDE1C, CWC25, SUPT7L, SLC4A1AP, RBM45, STX16, OPRM1, SLC25A10, ACY1, ACSL3, AATF, CRH, ABCA3, NRL, GCFC2, CASC3, STX18, HDAC2, SAYSD1, LEMD3, ANKAR, KCNB1, DRG2,
ANKRD36, SNRPE, HEMK2, EIF4A3, MRPS18C, HELQ, ZFP1, WDR74, RBM28, PMS2, PIK3R3, AIMP2, SCAMP5, MNAT1, TIGD1, SCFD1, EIF4E2, SLC7A6OS, PRMT7, SPOP, SCAND1, CTXN2, APOA2, TMEM106B, VGF,
TRMO, POLR1B, NUF2, DUS2, DDX28, MEMO1, IRF9, EIF2B3, COPS8, TMEM248, POLR2J3, HEATR5A, POLE4, MED23, CCDC107, TCAIM, PYGB, WDR27, HECTD1, H4C8, C6orf120, NUBP1, HBQ1, TRPC4AP, EXD1,
EIF3CL, EIF3C, CHP1, MRPL39, GJA10, ZSCAN30, VTA1, SRP68, NMBR, RAB5IF, NCOA5, TMEM242, NFAT5, MTF2, COMMD1, CCT4, MOB4, EIF2D, ZBTB45, OGDHL, RPS6, LRRC37A3, UBE2Z, RPL27, NDUFS3,
NABP1, KBTBD4, HDAC4, YARS1, S100PBP, HES6, SRSF6, SCLY, RAB4A, ZNF391, G6PC3, FUS, ATIC, RAD54L2, OPA1, CCDC59, STAT3, KDM1A, RPL37A, RPL10A, VPS52, UCKL1, RPS18, VDAC3, PYURF,
PIGY, HERC3, TTC23L, TRMT61B, AAR2, STEAP2, RPS21, H4C15, H4C14, CFAP418, FITM2, AVPI1, ZSWIM7, TTC19, CBFA2T2, TINF2, CMTR2, NDUFC2-KCTD14, NDUFC2, GOPC, CYCS, UQCC2, HM13, TRIM44, TPRKB,
PAXBP1, NME1-NME2, NME1, NDUFS7, SNRPB, MYH7B, GSS, DCAF10, TMA16, FANCD2, CENPA, TEFM, PCNA, NOP58, NHEJ1, PEX39, PNN, HEATR3, ANKRD36C, KAT5, GDAP1, ARL4D, MRPL17, SS18L2, SEC22C,
DDX1, ZNF554, SERINC3, FAM220A, ZNF248, TTI2, PCK2, PANK2, CTR9, USPL1, RPL38, HMGB1, XRN2, MSH6, GMCL1, CCZ1B, AIP, ABCB6, ZNF274, ZC3H6, MON1B, CDCA7, USP47, SLC38A7, RETSAT,
POLR3D, ARL14EP, SF3A3, RSPH3, COQ9, CIAPIN1, RIMOC1, PPAN-P2RY11, PPAN, MRPS15, DHRS4, TSSC4, NCOA3, MRPL53, TRA2A, H4C3, NDUFA10, DNAH14, BRMS1L, IDH3B, HBS1L, LRRC58, HSD3B7, RPS7, PSMD12,
LAMTOR5, TARS3, MRPL58, ZNFX1, ZNF425, ZNF398, TMED5, CCDC18, PHF10, TOP2B

Factor: RARG (retinoic acid receptor gamma)
